PMC7480058-95058-2020.08.29.20182899-10.xlsx-1ModuleKeyDrivers-Target Gene Symbol That KD Acts Upon AR
Homo sapiens, Enrichr library Rummagene transcription factors

Study: PMC7480058
Set type: gene sets mined from supplementary tables of open-access papers
Resource: https://rummagene.com/

Genes (1287):
AARS2, ABCB1, ABCC2, ABCC3, ABCF1, ABHD14B, ABHD3, ABI2, ABTB3, ACADSB, ACAP2, ACAP3, ACER3, ACOT9, ACSL1, ACSL4, ACTL6A, ACTR3, ACVR1B, ADA, ADAM22, ADAM9, ADAR, ADARB1, ADH5,
ADM, AGFG1, AGFG2, AGMAT, AHCY, AIM2, AKAP1, AKIRIN2, ALDH18A1, ALDH1A2, ALG5, ALKBH7, ALOX5, ALPK1, ALPL, AMPD3, ANKDD1A, ANKRD13A, ANKRD52, ANKS3, ANTXR2, ANXA3, AP1B1, AP3D1, AP5B1,
APBB1, APC, APEX1, APMAP, APOBEC3B, APOBEC3D, APOBEC3F, APOBEC3G, APOBEC3H, APOBR, APOL1, APOL2, APOL6, APP, AQP9, ARFIP1, ARHGAP15, ARHGAP26, ARHGAP6, ARID5A, ARL11, ARL4C, ARL8A, ARMC1, ARPC5,
ARPC5L, ARRDC4, ASNSD1, ASPH, ATF6, ATP11A, ATP11B, ATP13A1, ATP13A2, ATP5IF1, ATP5MC1, ATP5PD, ATP6V1C1, ATXN1, B3GALNT2, B3GAT3, B3GNT5, B4GALT5, BACH1, BAD, BASP1, BATF, BAZ1A, BAZ2B, BCKDHB,
BCL2A1, BCL2L11, BCL3, BCL6, BCL7C, BCL9L, BCLAF1, BCOR, BIN1, BLTP3B, BLZF1, BMS1, BMX, BNIP2, BRF1, BST1, BST2, BTBD2, C1QBP, C1RL, C2CD2, C5AR1, CAAP1, CAB39, CABIN1,
CACNA1E, CACTIN, CACUL1, CAD, CAMKK2, CAMLG, CAPZA1, CARD11, CARD6, CASP4, CASP5, CASP8, CBR1, CC2D2B, CCDC25, CCDC85B, CCHCR1, CCND2, CCNG1, CCNG2, CCPG1, CCR1, CCT4, CCT6A, CD160,
CD164, CD2, CD200R1, CD200R1L, CD247, CD274, CD28, CD300LF, CD3D, CD3E, CD3G, CD5, CD55, CD6, CD63, CD82, CD8A, CD8B, CD8B2, CD96, CDC123, CDC25B, CDC42EP3, CDIP1, CEACAM1,
CEACAM5, CEACAM6, CEACAM7, CEBPB, CEP19, CEP63, CEP78, CFLAR, CGAS, CHCHD2, CHCHD2P9, CHMP2B, CHSY1, CHURC1, CKAP4, CKLF, CLEC4A, CLEC4D, CLIC1, CLIP2, CLSTN1, CLU, CMTM1, CMTM5, CNEP1R1,
CNIH4, CNN2, CNNM3, COA3, COMMD4, COP1, COQ4, COQ6, COX17, COX4I1, COX6C, COX7C, CPD, CPQ, CPSF1, CR1, CR1L, CREB3L4, CREB5, CRELD1, CRIM1, CRIP1, CRYGS, CSAD, CSF2RB,
CSF3R, CSNK1D, CSRNP1, CST7, CTBS, CTDP1, CTDSPL, CXCR2, CXCR6, CYB561, CYCS, CYP1B1, CYRIB, CYTH4, DBP, DCAF4, DCAF4L1, DCAF4L2, DCUN1D3, DDAH2, DDB2, DDX1, DDX10, DDX18, DDX21,
DDX54, DDX60, DENND10, DENND10P1, DENND2D, DGAT2, DGCR6, DGCR6L, DGCR8, DGKZ, DHRS13, DHRS7, DHRS9, DHX37, DIP2B, DIP2C, DISC1, DLG3, DNAJC1, DNAJC8, DOCK10, DOCK4, DOK3, DOLPP1, DPH3,
DPH3P1, DPP3, DPP7, DPP9, DPY19L3, DRAM1, DSC2, DSE, DTX3L, DTYMK, DUSP18, DUSP2, DVL2, DYNLT1, DYRK2, DYSF, EBP, ECE1, EDC4, EEF1A1, EEF1A1P5, EEF1D, EGLN1, EHD1, EID1,
EIF2AK2, EIF3E, EIF3H, EIF3I, EIF3M, EIF4B, EIF4E3, EMB, EMG1, EOMES, EPRS1, EPSTI1, ERBB2, ERCC6L, ERICH1, ERLIN1, ERP29, ESYT1, ETS1, ETS2, ETV6, EVI2B, EVL, EXOC6, EXOG,
EXOSC4, EXT1, F5, FAHD2A, FAHD2B, FAM20A, FAM53C, FAR1, FAR2, FASLG, FAU, FBL, FBXO31, FBXO32, FBXO44, FCER1G, FCGR1A, FCGR1BP, FCGR2A, FCGR2B, FCGR2C, FCGR3A, FCGR3B, FCRL6, FFAR2,
FGR, FHIP2A, FHIP2B, FLNA, FLOT1, FLOT2, FLVCR2, FN1, FN3KRP, FNDC3B, FNIP1, FOSL2, FOXN2, FPGT, FPR1, FRAT1, FRAT2, FTSJ1, FUS, FUT7, FYB1, FYCO1, GALNT14, GALNT3, GBP1,
GBP2, GBP3, GBP5, GCA, GDF11, GEN1, GFI1, GGT1, GGT2P, GGT3P, GGTLC1, GGTLC2, GGTLC3, GIMAP4, GIMAP7, GK5, GLIPR2, GLOD4, GLRX, GLT1D1, GMIP, GNAI3, GNB1L, GNG5, GNG5B,
GNL3, GNRH1, GNS, GOLM2, GOLT1B, GOT1, GPATCH4, GPR160, GPR27, GPRIN3, GRAMD1A, GRB10, GRWD1, GTF3A, GTPBP10, GYG1, GZMA, GZMB, GZMH, GZMK, GZMM, H3-3A, H3-5, HACL2, HAUS4,
HCAR2, HCAR3, HCK, HCLS1, HEG1, HHEX, HIF1A, HIP1, HIVEP3, HK3, HLCS, HMGB1, HNRNPA1, HNRNPA1L2, HNRNPA1L3, HOPX, HORMAD1, HPGD, HPSE, HRH2, HS3ST3B1, HSD17B10, HSPA8, HSPA9, HTATSF1,
HYAL2, HYCC2, HYOU1, IBTK, ICAM1, ICOS, IER2, IFFO2, IFI27, IFI27L1, IFI27L2, IFI35, IFI44, IFI44L, IFIH1, IFIT1, IFIT1B, IFIT2, IFIT3, IFITM2, IFITM3, IFNAR1, IGBP1, IGBP1C, IGF1R,
IGSF8, IKZF2, IL10RB, IL12RB1, IL15, IL17RA, IL18RAP, IL1B, IL1R1, IL1R2, IL1RAP, IL1RN, IL21R, IL2RB, IL4R, IL7R, ILF2, IMP3, ING5, INO80E, INTS1, INTS5, IPMK, IQSEC1, IRAK2,
IRAK3, IRF2BPL, IRF9, IRS2, ISG15, ITGAM, ITGAX, ITGB3, ITGB7, ITK, ITM2B, ITPR3, IVNS1ABP, JAG1, JAK3, JAKMIP1, JKAMP, KARS1, KCNAB2, KCNJ15, KCNJ2, KIAA0040, KIF1B, KIF21A, KIF5C,
KIFC2, KLF6, KLF7, KLF8, KLHDC4, KLHL2, KLRB1, KLRC4-KLRK1, KLRD1, KLRG1, KLRK1, KREMEN1, LACTB, LAPTM4A, LAS1L, LAX1, LCK, LCLAT1, LCMT2, LCP1, LILRA1, LILRA2, LILRA3, LILRA4, LILRA5,
LILRA6, LILRB1, LILRB2, LILRB5, LIMA1, LIN7A, LITAF, LMAN1, LMNB1, LPCAT2, LPGAT1, LPIN1, LRG1, LRIG1, LRPAP1, LRRC34, LSM5, LTV1, LY6E, LY96, LYAR, LYN, LYPLA1, LYRM2, LYRM7,
MAF, MAGEH1, MAK16, MANF, MANSC1, MAP4K1, MAPK14, MAPK3, MARK2, MATK, MATR3, MBNL2, MCL1, MCM3, MCTP1, MCTP2, MDFIC, MDH1, MDN1, MEA1, MED15, MED24, MEF2A, METAP2, METTL16,
METTL25, METTL2A, METTL2B, MGAM, MGAT4A, MGLL, MICALL1, MIDN, MINK1, MKNK1, MMP25, MMP9, MNDA, MOV10, MPZ, MRPL10, MRPL11, MRPL14, MRPL17, MRPL24, MRPL27, MRPL28, MRPL47, MRPL9, MRPS12,
MRPS14, MRPS15, MRPS18B, MRPS22, MRPS23, MRPS24, MRPS33, MRPS34, MRPS35, MRPS6, MRTO4, MSL3, MSRA, MSRB1, MT-ATP6, MT-CO1, MT-CO2, MT-CO3, MT-CYB, MT-ND1, MT-ND2, MT-ND3, MT-ND4, MT-ND4L, MTF1,
MTIF2, MTMR6, MTX1, MUTYH, MX1, MX2, MXD1, MXD3, MYBL1, MYD88, MYO1C, MZT2A, MZT2B, N4BP1, N4BP2, NAA10, NAA30, NABP1, NAF1, NAIP, NAT10, NCALD, NCOR2, NCSTN, NDUFB10,
NDUFB7, NDUFS3, NDUFS5, NDUFS6, NECAB1, NEDD4, NEDD8, NFATC2, NFIL3, NFKBIA, NFKBIZ, NIBAN1, NIP7, NKG7, NKRF, NLE1, NLRC4, NLRC5, NMI, NOC2L, NOL6, NOP53, NPM3, NSUN7, NT5C2,
NTNG2, NUCKS1, NUCLEOLIN, NUDT21, NUMA1, NUMB, NUP188, NUP62, OAS1, OAS2, OAS3, OASL, OMG, OPLAH, ORC4, OS9, OSBPL11, OSBPL7, OSCAR, OSM, OSTM1, P2RY10, P2RY13, PACSIN2, PADI2,
PAK2, PAQR8, PARP1, PARP14, PARP9, PARVB, PASK, PATZ1, PCSK6, PCSK7, PDLIM1, PDRG1, PDZD4, PDZD8, PELI3, PFKFB2, PFKFB3, PFKL, PFKP, PFN2, PGD, PGM1, PHAX, PHB1, PHF20L1,
PHF21A, PHLDB2, PHPT1, PHRF1, PHTF1, PIEZO1, PIGO, PIK3AP1, PIK3CA, PIK3CD, PIM3, PIP5K1C, PITPNM1, PIWIL4, PJA1, PJA2, PLA2G6, PLAC8, PLB1, PLCXD2, PLEKHF1, PLIN3, PLIN4, PLIN5, PLOD3,
PLP2, PLRG1, PLSCR1, PLXNC1, PML, PNPO, POFUT4, POLB, POLE, POLR1E, POLR2J, POLR2J2, POLR2J3, POLR2L, POLR3D, POLRMT, POM121, POM121B, POM121C, POMGNT1, POR, POU5F2, PPA1, PPIA, PPIL1,
PPIL4, PPM1G, PPP1R12A, PPP1R3B, PPP1R3D, PPP2R2B, PPP2R5D, PPP4R2, PPP5C, PRDM15, PRF1, PRKCD, PRKCH, PROK2, PRPF18, PRPF31, PRPS1, PRR13, PRSS23, PSG1, PSG3, PSG4, PSG6, PSG7, PSG8,
PSG9, PSMB10, PSMB6, PSMD14, PSTPIP2, PTCH1, PTEN, PTGDR, PTGS1, PTP4A1, PTPN18, PTPN22, PTPN23, PTPRC, PTPRCAP, PTPRM, PTTG1IP, PXK, PYGB, PYGL, PYHIN1, QTRT1, RAB11FIP3, RAB18, RAB20,
RAB24, RAB27A, RAB2A, RAB33B, RAB43, RABEP2, RABL6, RACGAP1, RALB, RALGAPA2, RAN, RANBP1, RANGAP1, RAP2C, RARA, RARG, RASGRP1, RASSF7, RAVER1, RBCK1, RBM14, RBM14-RBM4, RBM42, RBM43, RBM47,
RBMX2, RBPJ, RELB, RERE, REXO4, RFX2, RGS12, RHNO1, RHOG, RHOH, RIGI, RIOK1, RIPK3, RIPOR2, RNF125, RNF144B, RNF146, RNF149, RNF213, RNF24, RNFT1, ROCK1, RPL11, RPL13, RPL14,
RPL15, RPL18, RPL18A, RPL19, RPL22, RPL23, RPL26, RPL26L1, RPL27, RPL27A, RPL29, RPL3, RPL36, RPL36A, RPL36AL, RPL37A, RPL37AP8, RPL4, RPL5, RPL6, RPL7, RPL7A, RPL8, RPLP0, RPLP0P6,
RPLP2, RPS10, RPS14, RPS16, RPS18, RPS19, RPS2, RPS20, RPS21, RPS23, RPS28, RPS3, RPS3A, RPS4X, RPS5, RPS6KA1, RPS8, RPSA, RPSA2, RRP1, RRP1B, RRP9, RRS1, RSL1D1, RTL6,
RTN4, RUNX3, S100A11, S100A8, S100A9, S1PR1, S1PR5, SAMD3, SAMD8, SAMD9L, SAMSN1, SAP30L, SBNO2, SCAMP1, SCAMP3, SCARF1, SCFD1, SCO2, SDCBP, SDR39U1, SEC11C, SEC61B, SECTM1, SELENOW, SELP,
SELPLG, SEMA4A, SERPINA1, SERPINB1, SESTD1, SET, SETSIP, SFR1, SFXN1, SH2D1A, SH3GLB1, SH3PXD2A, SHKBP1, SIGIRR, SIGLEC10, SIGLEC11, SIGLEC16, SIGMAR1, SIPA1L2, SIRPA, SKA2, SKAP1, SKIL, SLA, SLAMF1,
SLAMF6, SLC11A1, SLC12A6, SLC12A9, SLC15A4, SLC16A3, SLC16A6, SLC25A1, SLC25A15, SLC25A40, SLC25A42, SLC25A44, SLC27A4, SLC2A14, SLC2A3, SLC37A3, SLC38A1, SLC38A12, SLC38A2, SLC49A4, SLC4A4, SLC51A, SLC5A3, SLC5A6, SLC6A6,
SLC9D1, SLCO3A1, SLCO4C1, SLFN12, SLFN12L, SLFN5, SLPI, SMAD3, SMAP2, SMARCA4, SMARCB1, SMC3, SMG9, SMPD4, SMPDL3A, SNED1, SNW1, SNX10, SNX18, SNX9, SOCS3, SORL1, SOS2, SP110, SP3,
SPAST, SPI1, SPN, SPOCK2, SPON2, SPTAN1, SQOR, SREK1IP1, SRP72, SRPK1, SRPRB, SRSF3, SRSF7, SSBP1, SSH1, SSH2, ST3GAL2, ST3GAL4, ST6GAL1, ST6GALNAC3, STAMBPL1, STAT1, STAT2, STAT3, STAT5A,
STAT5B, STEAP4, STK3, STX11, STX7, STXBP5, SULT1B1, SVIL, SYNE1, SYNE2, SYTL2, TAB1, TAF6L, TAFA2, TAGAP, TAP1, TAP2, TATDN3, TBC1D14, TBC1D8, TBC1D9B, TBCB, TBKBP1, TBL3, TBX21,
TCF7L2, TCOF1, TDP2, TDRD9, TDRKH, TECPR2, TESPA1, TET2, TG, TGFA, TGFBR3, THBD, THBS1, THEM4, THEMIS, THEMIS2, THOC5, THOP1, THRA, THYN1, TIGIT, TIMELESS, TIMM13, TIMM17B, TIPARP,
TLE5, TLR1, TLR4, TLR5, TLR8, TM6SF1, TMC6, TMCO4, TMEM109, TMEM120A, TMEM127, TMEM140, TMEM141, TMEM147, TMEM165, TMEM214, TMEM229B, TMEM50B, TMEM70, TMSB10, TNFAIP6, TNFRSF12A, TNFRSF25, TNFSF10, TNFSF13B,
TNFSF14, TNPO2, TOMM20, TOMM22, TOMM40, TOMM7, TOPORS, TP53, TP53I11, TPST2, TRAF1, TRAF5, TRAPPC6A, TRAT1, TREM1, TREML1, TREML2, TRIB1, TRIM21, TRIM25, TRIM28, TRIM32, TRIM66, TRIM69, TRIM8,
TRRAP, TSEN15, TSHZ1, TSHZ3, TSPAN33, TTC16, TTC22, TTC32, TTC39C, TTC9, TUBA1A, TYW3, U2SURP, UBA3, UBASH3A, UBE2D1, UBE2J1, UBE2R2, UBXN2B, UCK2, UCKL1, UFC1, UFL1, UFSP2, UGCG,
UGDH, UPP1, URGCP, URI1, USB1, USP28, USP36, USP5, UTP14A, UTP14C, UTP3, VAMP3, VAPA, VARS1, VASP, VAV1, VCL, VCPIP1, VDAC3, VMP1, VNN1, VPS8, VPS9D1, VSIG1, WASHC4,
WDFY3, WDR18, WDR36, WDR54, WDR5B, WSB1, WSB2, XAF1, XRCC1, XRCC4, YDJC, YIF1A, YJU2, ZAP70, ZBP1, ZC3H12B, ZC3H12D, ZC3H15, ZC3H7B, ZCCHC2, ZDHHC24, ZDHHC8, ZFP36L1, ZFYVE16, ZMPSTE24,
ZMYND11, ZMYND19, ZNF117, ZNF267, ZNF281, ZNF286A, ZNF286B, ZNF316, ZNF324, ZNF324B, ZNF329, ZNF354A, ZNF426, ZNF438, ZNF490, ZNF518A, ZNF585A, ZNF585B, ZNF595, ZNF605, ZNF670, ZNF708, ZNF716, ZNF718, ZNF726,
ZNF728, ZNF732, ZNF786, ZNF830, ZNF831, ZNF880, ZNF90, ZNHIT6, ZSCAN22, ZXDA, ZXDB, ZYX
